InterPro Predicted Protein Domain Annotations
Organism: Homo sapiens
Source: Harmonizome
Protein domains predicted for gene products based on sequence similarity to known domain signatures

Acid sphingomyelinase-like phosphodiesterase, predicted: SMPDL3A, SMPDL3B
Death-like domain of Spt6: SUPT6H
Hly-III: MMD
Ribosomal protein L34: MRPL34
Fanconi anemia complex, subunit FancL, WD-repeat containing domain: FANCL
Condensin subunit 1/Condensin-2 complex subunit D3: NCAPD2, NCAPD3
G protein-coupled receptor 98: ADGRV1
DNA-directed RNA polymerase, subunit 2: POLR1B, POLR2B, POLR3B
Hexokinase, C-terminal: GCK, HK1, HK2, HK3, HKDC1
Citrate synthase-like: ACLY, CS
Selenium-binding protein: SELENBP1
Dendritic cell-specific transmembrane protein-like: DCST1, DCST2, DCSTAMP, OCSTAMP
FH1/FH2 domain-containing protein 3: FHOD3
E3 SUMO-protein ligase Nse2 (Mms21): NSMCE2
Breast cancer type 1 susceptibility protein (BRCA1): BRCA1
Dopamine D3 receptor: DRD3
Domain of unknown function DUF21: CNNM1, CNNM2, CNNM3, CNNM4
Hepatic leukemia factor: HLF
Domain of unknown function DUF3668: CEP120
Sodium/calcium exchanger protein: SLC8A1, SLC8A2, SLC8A3
CoA-transferase family III: AMACR, SUGCT
Serine/threonine-protein kinase, GCN2: EIF2AK4
Vacuolar protein sorting-associated protein 41: VPS41
Ferritin/DPS protein domain: FTH1, FTHL17, FTL, FTMT
Hint domain N-terminal: DHH, IHH, SHH
Nesprin-2: SYNE2
Lipid phosphate phosphatase-related protein type 2: PLPPR2
Vesicle-associated membrane protein-associated protein A: VAPA
Thyroid hormone receptor: NR1H4, NR1I3, THRA, THRB
Interferon-induced protein with tetratricopeptide repeat 5: IFIT5
